Organism: Caenorhabditis elegans
Source: Alliance of Genome Resources disease annotations
Evidence codes: IEA electronic annotation

Associated genes (1):
- enpl-1 (Endoplasmin homolog): implicated via orthology, IEA based on Hsp90b1 (Mmu)

Further genes annotated to more specific terms (1):
dpy-19

Disease: male infertility due to globozoospermia
A spermatogenic failure characterized by male infertility caused by the majority of spermatozoa having round heads and acrosome defects.
Identifier: DOID:0112312
Synonyms: globozoospermia; globozoospermias; globozoospermia syndrome; male infertility due to round-headed spermatozoa
Parent terms: is a spermatogenic failure; is a Teratozoospermia
Child terms with annotated genes: spermatogenic failure 9 (1)
